Basal cell, Bladder, Muscle-invasive bladder cancer
Mus musculus, CellMarker 2.0

Cell Ontology: CL:0000646
Papers: Mouse Models of Muscle-invasive Bladder Cancer: Key Considerations for Clinical Translation Based on Molecular Subtypes. European urology oncology 2019 (PMID 31200837)
Tissue: Bladder
Condition: Muscle-invasive bladder cancer

Marker genes (3):
- Cd44 (CD44 antigen): review (PMID 31200837)
- Krt14 (keratin 14): review (PMID 31200837)
- Krt5 (keratin 5): review (PMID 31200837)
